Set: Congenital ectodermal dysplasia with hearing loss
Species: Homo sapiens
Database: Enrichr library Rare Diseases AutoRIF ARCHS4 Predictions
Set type: genes associated with a disease
Resource: https://amp.pharm.mssm.edu/geneshot/

Genes (200):
SACK1B, ITGA6, CDC42BPG, UPF1, MINK1, MAP3K6, ITGA3, ZNF750, PI3, ASPRV1, TNS4, CAPNS2, FGFBP1, SPINK5, SACK1H, RP1-20N18.10, LAMC2, S100A14, SEMA4B, DSP, SNX33, CDSN, DSC3, ARHGEF5, KRT17,
GJB3, CALML3, LIMA1, SERPINB5, SH3PXD2A, PPL, SACK1G, KCTD11, JUP, GJB5, SFN, FLNB, IRF6, ITPR3, LAMA3, LCE2A, COL17A1, CLDN1, LRP10, MYO1D, SPRR1A, AADACL2, CLCA2, SLC9A1, KRT75,
ZDHHC5, CERS3, SPRR2E, ALS2CL, MALL, KPLCE, DNM2, KRT16, MAPK13, CAPN1, STK24, SCEL, TGM1, LCE1F, MYO1C, LCE1C, KLK5, EPS8L2, ALOXE3, TP63, KRT1, PGLYRP3, ITPKC, F11R, LORICRIN,
ACTN4, IFFO2, NCCRP1, CLTB, SDC1, MYH9, KRT5, KLF5, CASP14, PLCB3, WFDC5, C1orf116, PLCH2, SPINT1, SEMA3F, GPR87, LYPD3, BPIFC, MVP, NHSL3, CRYBG2, ACTN1, DUSP7, LCE2C, PGLYRP4,
SPRR2G, LCE2B, CTNND1, GJB6, FERMT1, ALOX12B, KRT77, SERINC2, PTHLH, ADGRF4, S100A7, ANXA8L1, GRHL3, PKP1, PXN, KRT6B, HR, TRIM29, DSG1, LY6D, LCE6A, NIBAN2, PNLIPRP3, EVPL, DSG3,
ANXA8, NFE2L1, LY6G6C, IVL, LCE1E, KRT14, FZD6, SERPINB13, CAST, CDH3, DSC1, ITGA2, KRT6C, CNOT12, CD9, KPRP, PKP3, SDCBP2, NECTIN1, TINAGL1, FXYD3, ANXA11, ELMO3, SERPINB12, GIPC1,
PERP, CTC-518B2.8, DMKN, RARG, CDC42BPB, DUOXA1, FAT2, SPRR1B, AHNAK2, LAD1, LGALS7B, ST14, SH3RF2, MICALL1, TMBIM1, KLK7, GJB4, KRT10, NDRG1, NDST1, GNG12, KIF13A, GALNT3, SBSN, FLG,
CSTA, AQP3, NBL1, CWH43, DSC2, ABCA12, POF1B, ADAM15, CEP170B, CALML5, IL36RN, MST1R, KRT6A, KRTDAP, GJB2, PLA2G4F, LAMB3, LCE2D, CBLC, IL20RB, LGALS7, FLG2, PLXNB2, EHF, TACSTD2
